# PD227258

Organism: Homo sapiens
Source: Probes & Drugs

Targets (11):
- ALDH1A1 (aldehyde dehydrogenase 1 family member A1): biochemical pActivity 4.55
- MAPT (microtubule associated protein tau): biochemical pActivity 4.68
- HPGD (15-hydroxyprostaglandin dehydrogenase): biochemical pActivity 4.6
- GLA (galactosidase alpha): biochemical pActivity 4.55
- KDM4E (lysine demethylase 4E): biochemical pActivity 4.5
- RORC (RAR related orphan receptor C): biochemical pActivity 4.95
- LMNA (lamin A/C): biochemical pActivity 4.85
- TGR: biochemical pActivity 4.35
- MAPK1 (mitogen-activated protein kinase 1): biochemical pActivity 5.05
- POLB (DNA polymerase beta): biochemical pActivity 4.7
- GAA (alpha glucosidase): biochemical pActivity 5.3
